# Rb1

Organism: Mus musculus
Source: miEAA, miRTarBase mature

microRNAs (3):
- mmu-miR-17-5p
- mmu-miR-301b-3p
- mmu-miR-335-5p
